Organism: Arabidopsis thaliana
Source: Gene Ontology annotations
Aspect: molecular function
Evidence codes: TAS traceable author statement

Genes annotated directly (2):
- MUM4 (NAD-dependent epimerase/dehydratase family protein): enables, TAS PMID:17190829
- NRS/ER (nucleotide-rhamnose synthase/epimerase-reductase): enables, TAS PMID:17190829

GO term: UDP-4-keto-6-deoxy-glucose-3,5-epimerase activity
Catalysis of the reaction: UDP-4-keto-6-deoxyglucose = UDP-4-keto-rhamnose.
Identifier: GO:0010489
Parent terms: is a racemase and epimerase activity, acting on carbohydrates and derivatives
